Organism: Mus musculus
Source: TransmiR v3, ChIP-seq

Level 1: binding at a predicted promoter (71):
mmu-mir-19b-1 mmu-mir-194-2 mmu-mir-8109 mmu-mir-101c mmu-mir-8111 mmu-mir-1956 mmu-mir-1934 mmu-mir-2861 mmu-mir-192 mmu-mir-7671 mmu-mir-18a mmu-mir-5623 mmu-mir-20a mmu-mir-12191 mmu-mir-5124a mmu-mir-12188 mmu-mir-6902 mmu-mir-546 mmu-mir-21c mmu-mir-5136 mmu-mir-17 mmu-mir-7054 mmu-mir-1953 mmu-mir-12197 mmu-mir-5615-1
mmu-mir-5104b mmu-mir-695 mmu-mir-6345 mmu-mir-3960 mmu-mir-1945 mmu-mir-701 mmu-mir-6236 mmu-mir-12185 mmu-mir-484 mmu-mir-804 mmu-mir-6930 mmu-mir-497b mmu-mir-7012 mmu-mir-5627 mmu-mir-12180 mmu-mir-7031 mmu-mir-12193 mmu-mir-5620 mmu-mir-342 mmu-mir-6347 mmu-mir-5119 mmu-mir-1903 mmu-mir-92a-1 mmu-mir-6927 mmu-mir-7658
mmu-mir-12202 mmu-mir-12205 mmu-mir-688 mmu-mir-8120 mmu-mir-3083b mmu-mir-1970c mmu-mir-19a mmu-mir-138-2 mmu-mir-6926 mmu-mir-6911 mmu-mir-7065 mmu-mir-3473d mmu-mir-26a-2 mmu-mir-6402 mmu-mir-718 mmu-mir-1946b mmu-mir-12192 mmu-mir-7229 mmu-mir-187 mmu-mir-7666 mmu-mir-3569

Level 2: binding at a promoter supported by high-throughput data (372):
mmu-let-7a-1, mmu-let-7d, mmu-let-7f-1, mmu-let-7f-2, mmu-let-7g, mmu-let-7i, mmu-mir-101a, mmu-mir-101b, mmu-mir-103-1, mmu-mir-103-2, mmu-mir-106b, mmu-mir-107, mmu-mir-1188, mmu-mir-1191a, mmu-mir-1192, mmu-mir-1193, mmu-mir-1197, mmu-mir-122, mmu-mir-1249, mmu-mir-126a, mmu-mir-127, mmu-mir-1291, mmu-mir-1306, mmu-mir-130a, mmu-mir-130b,
mmu-mir-133a-1, mmu-mir-133a-2, mmu-mir-134, mmu-mir-136, mmu-mir-140, mmu-mir-148a, mmu-mir-148b, mmu-mir-151, mmu-mir-154, mmu-mir-155, mmu-mir-15b, mmu-mir-16-2, mmu-mir-1668, mmu-mir-1839, mmu-mir-1843a, mmu-mir-1843b, mmu-mir-185, mmu-mir-186, mmu-mir-1892, mmu-mir-1893, mmu-mir-1894, mmu-mir-1898, mmu-mir-1906-1, mmu-mir-1907, mmu-mir-191,
mmu-mir-1929, mmu-mir-1930, mmu-mir-1931, mmu-mir-1933, mmu-mir-1938, mmu-mir-1947, mmu-mir-1949, mmu-mir-1950, mmu-mir-1951, mmu-mir-1954, mmu-mir-1955, mmu-mir-1957a, mmu-mir-1958, mmu-mir-1960, mmu-mir-1967, mmu-mir-1981, mmu-mir-1982, mmu-mir-199a-2, mmu-mir-1a-1, mmu-mir-1a-2, mmu-mir-1b, mmu-mir-207, mmu-mir-208a, mmu-mir-2137, mmu-mir-2139,
mmu-mir-214, mmu-mir-218-1, mmu-mir-219a-2, mmu-mir-21a, mmu-mir-22, mmu-mir-23a, mmu-mir-23b, mmu-mir-24-1, mmu-mir-24-2, mmu-mir-25, mmu-mir-27a, mmu-mir-27b, mmu-mir-28a, mmu-mir-290a, mmu-mir-291a, mmu-mir-291b, mmu-mir-292a, mmu-mir-293, mmu-mir-294, mmu-mir-295, mmu-mir-299a, mmu-mir-29b-2, mmu-mir-29c, mmu-mir-300, mmu-mir-301a,
mmu-mir-301b, mmu-mir-3057, mmu-mir-3058, mmu-mir-3060, mmu-mir-3061, mmu-mir-3062, mmu-mir-3064, mmu-mir-3066, mmu-mir-3067, mmu-mir-3068, mmu-mir-3069, mmu-mir-3070-1, mmu-mir-3070-2, mmu-mir-3072, mmu-mir-3075, mmu-mir-3076, mmu-mir-3077, mmu-mir-3084-1, mmu-mir-3084-2, mmu-mir-3091, mmu-mir-3092, mmu-mir-3094, mmu-mir-3098, mmu-mir-30a, mmu-mir-30c-1,
mmu-mir-30c-2, mmu-mir-30d, mmu-mir-30e, mmu-mir-31, mmu-mir-3102, mmu-mir-3109, mmu-mir-3113, mmu-mir-32, mmu-mir-320, mmu-mir-323, mmu-mir-329, mmu-mir-33, mmu-mir-331, mmu-mir-335, mmu-mir-337, mmu-mir-339, mmu-mir-341, mmu-mir-345, mmu-mir-3473e, mmu-mir-3473g, mmu-mir-3535, mmu-mir-3572, mmu-mir-3618, mmu-mir-3620, mmu-mir-369,
mmu-mir-370, mmu-mir-376a, mmu-mir-376b, mmu-mir-376c, mmu-mir-377, mmu-mir-379, mmu-mir-380, mmu-mir-381, mmu-mir-382, mmu-mir-409, mmu-mir-410, mmu-mir-411, mmu-mir-412, mmu-mir-423, mmu-mir-425, mmu-mir-431, mmu-mir-432, mmu-mir-433, mmu-mir-434, mmu-mir-453, mmu-mir-485, mmu-mir-487b, mmu-mir-491, mmu-mir-493, mmu-mir-494,
mmu-mir-495, mmu-mir-496a, mmu-mir-5098, mmu-mir-5106, mmu-mir-5113, mmu-mir-5114, mmu-mir-5116, mmu-mir-5121, mmu-mir-5122, mmu-mir-5123, mmu-mir-5125, mmu-mir-5130, mmu-mir-5131, mmu-mir-5132, mmu-mir-5133, mmu-mir-5134, mmu-mir-539, mmu-mir-540, mmu-mir-541, mmu-mir-543, mmu-mir-544, mmu-mir-5616, mmu-mir-5618, mmu-mir-5619, mmu-mir-5709,
mmu-mir-5710, mmu-mir-6241, mmu-mir-6352, mmu-mir-6371, mmu-mir-6374, mmu-mir-6391, mmu-mir-6392, mmu-mir-6399, mmu-mir-6400, mmu-mir-6418, mmu-mir-6516, mmu-mir-654, mmu-mir-6541, mmu-mir-664, mmu-mir-665, mmu-mir-666, mmu-mir-667, mmu-mir-668, mmu-mir-673, mmu-mir-677, mmu-mir-679, mmu-mir-686, mmu-mir-6896, mmu-mir-6897, mmu-mir-6898,
mmu-mir-6899, mmu-mir-6900, mmu-mir-6901, mmu-mir-6904, mmu-mir-6905, mmu-mir-6908, mmu-mir-6910, mmu-mir-6912, mmu-mir-6913, mmu-mir-6914, mmu-mir-6915, mmu-mir-6916, mmu-mir-692-1, mmu-mir-692-2, mmu-mir-692-3, mmu-mir-6920, mmu-mir-6921, mmu-mir-6922, mmu-mir-6925, mmu-mir-6928, mmu-mir-693, mmu-mir-6931, mmu-mir-6935, mmu-mir-6937, mmu-mir-6942,
mmu-mir-6945, mmu-mir-6947, mmu-mir-6948, mmu-mir-6950, mmu-mir-6951, mmu-mir-6952, mmu-mir-6959, mmu-mir-6963, mmu-mir-6964, mmu-mir-6965, mmu-mir-6967-1, mmu-mir-6967-2, mmu-mir-697, mmu-mir-6972, mmu-mir-6975, mmu-mir-6976, mmu-mir-6978, mmu-mir-6979, mmu-mir-6984, mmu-mir-6986, mmu-mir-6988, mmu-mir-6993, mmu-mir-6994, mmu-mir-6996, mmu-mir-6997,
mmu-mir-6998, mmu-mir-7003, mmu-mir-7006, mmu-mir-7008, mmu-mir-7009, mmu-mir-7014, mmu-mir-7016, mmu-mir-7017, mmu-mir-7020, mmu-mir-7021, mmu-mir-7024, mmu-mir-7026, mmu-mir-7027, mmu-mir-7029, mmu-mir-7030, mmu-mir-7033, mmu-mir-7034, mmu-mir-7036a, mmu-mir-7036b, mmu-mir-7038, mmu-mir-7039, mmu-mir-704, mmu-mir-7041, mmu-mir-7045, mmu-mir-7049,
mmu-mir-7051, mmu-mir-706, mmu-mir-7061, mmu-mir-7063, mmu-mir-7064, mmu-mir-7067, mmu-mir-7068, mmu-mir-7069, mmu-mir-707, mmu-mir-7071, mmu-mir-7073, mmu-mir-7074, mmu-mir-7075, mmu-mir-7077, mmu-mir-7078, mmu-mir-7079, mmu-mir-7081, mmu-mir-7082, mmu-mir-7083, mmu-mir-7084, mmu-mir-7085, mmu-mir-7089, mmu-mir-709, mmu-mir-7090, mmu-mir-7092,
mmu-mir-7116, mmu-mir-7117, mmu-mir-719, mmu-mir-7213, mmu-mir-7219, mmu-mir-7227, mmu-mir-7237, mmu-mir-7238, mmu-mir-744, mmu-mir-7578, mmu-mir-758, mmu-mir-761, mmu-mir-7650, mmu-mir-7651, mmu-mir-7652, mmu-mir-7653, mmu-mir-7654, mmu-mir-7655, mmu-mir-7657, mmu-mir-7661, mmu-mir-7663, mmu-mir-7665, mmu-mir-7668, mmu-mir-7669, mmu-mir-7670,
mmu-mir-7672, mmu-mir-7674, mmu-mir-7675, mmu-mir-7682, mmu-mir-770, mmu-mir-7a-1, mmu-mir-8092, mmu-mir-8093, mmu-mir-8094, mmu-mir-8097, mmu-mir-8098, mmu-mir-8101, mmu-mir-8108, mmu-mir-8112, mmu-mir-8114, mmu-mir-8118, mmu-mir-872, mmu-mir-877, mmu-mir-882, mmu-mir-93, mmu-mir-9769, mmu-mir-98

Transcription factor: Gtf2b (general transcription factor IIB)
